Gene set: litaf
Organism: Homo sapiens
Source: Harmonizome dataset GeneRIF Biological Term Annotations
Set type: biological term
Association: gene-biological term associations from literature-supported statements describing functions of genes
Measurement: association by literature curation
lipopolysaccharide-induced TNF factor. Lipopolysaccharide is a potent stimulator of monocytes and macrophages, causing secretion of tumor necrosis factor-alpha (TNF-alpha) and other inflammatory mediators. This gene encodes lipopolysaccharide-induced TNF-alpha factor, which is a DNA-binding protein and can mediate the TNF-alpha expression by direct binding to the promoter region of the TNF-alpha gene. The transcription of this gene is induced by tumor suppressor p53 and has been implicated in the p53-induced apoptotic pathway. Mutations in this gene cause Charcot-Marie-Tooth disease type 1C (CMT1C) and may be involved in the carcinogenesis of extramammary Paget's disease (EMPD). Multiple alternatively spliced transcript variants have been found for this gene. [provided by RefSeq, Dec 2014] (NCBI Entrez Gene Database, 9516)

Genes (7):
TNF RAB7A MTMR2 LMNA TNFSF15 ITCH LITAF
